GO term: acetylpyruvate hydrolase activity
Species: Gallus gallus
Database: Gene Ontology annotations
Description: Catalysis of the reaction: acetylpyruvate + H2O = acetate + H+ + pyruvate.
Identifier: GO:0018773
Parent terms: is a hydrolase activity, acting on carbon-carbon bonds, in ketonic substances
Aspect: molecular function
Evidence codes: IBA biological aspect of ancestor; IEA electronic annotation

Genes annotated directly (1):
- FAHD1 (fumarylacetoacetate hydrolase domain containing 1): enables, IBA; IEA
